# Acromesomelic dysplasia

Organism: Homo sapiens
Source: Enrichr library Rare Diseases AutoRIF Gene Lists
Set type: genes associated with a disease
Resource: https://amp.pharm.mssm.edu/geneshot/

Genes (18):
- BMPR1B (bone morphogenetic protein receptor type 1B)
- BMPR2 (bone morphogenetic protein receptor type 2)
- CNP (2',3'-cyclic nucleotide 3' phosphodiesterase)
- FBN1 (fibrillin 1)
- GDF5 (growth differentiation factor 5)
- NAV1 (neuron navigator 1)
- NPPC (natriuretic peptide C)
- NPR1 (natriuretic peptide receptor 1)
- NPR2 (natriuretic peptide receptor 2)
- NPR3 (natriuretic peptide receptor 3)
- NPS (neuropeptide S)
- SAG (S-antigen visual arrestin)
- SCN9A (sodium voltage-gated channel alpha subunit 9)
- SMAD1 (SMAD family member 1)
- SMAD4 (SMAD family member 4)
- STAR (steroidogenic acute regulatory protein)
- STOM (stomatin)
- STOML2 (stomatin like 2)
